GO term: regulation of focal adhesion assembly
Species: Sus scrofa
Database: Gene Ontology annotations
Description: Any process that modulates the frequency, rate or extent of focal adhesion formation, the establishment and maturation of focal adhesions.
Identifier: GO:0051893
Parent terms: is a regulation of cell-matrix adhesion; is a regulation of cell-substrate junction assembly
Regulates: regulates focal adhesion assembly
Child terms with annotated genes: positive regulation of focal adhesion assembly (11); negative regulation of focal adhesion assembly (9)
Aspect: biological process
Evidence codes: IBA biological aspect of ancestor; IEA electronic annotation

Genes annotated directly (2):
- MACF1 (microtubule actin crosslinking factor 1): involved in, IBA; IEA
- LIMCH1 (LIM and calponin homology domains 1): involved in, IBA

Genes annotated directly: involved in, IEA (12):
- PEAK1 (pseudopodium enriched atypical kinase 1)
- LDB1 (LIM domain binding 1)
- DAPK3 (death associated protein kinase 3)
- EFNA5 (ephrin A5)
- GREM1 (gremlin 1, DAN family BMP antagonist)
- VCL (vinculin)
- RHOD (ras homolog family member D)
- DUSP3 (dual specificity phosphatase 3)
- PRKCA (protein kinase C alpha)
- IQSEC1 (IQ motif and Sec7 domain ArfGEF 1)
- ACTG1 (actin gamma 1)
- OSBPL3 (oxysterol binding protein like 3)

Further genes annotated to more specific terms (20):
- KDR (kinase insert domain receptor)
- TSC1 (TSC complex subunit 1)
- RAB40C (RAB40C, member RAS oncogene family)
- CUL5 (cullin 5)
- RNF7 (ring finger protein 7)
- PHLDB2 (pleckstrin homology like domain family B member 2)
- APOD (apolipoprotein D)
- DUSP22 (dual specificity phosphatase 22)
- ABL1 (ABL proto-oncogene 1, non-receptor tyrosine kinase)
- TEK (TEK receptor tyrosine kinase)
- PTPRJ (protein tyrosine phosphatase receptor type J)
- FERMT2 (FERM domain containing kindlin 2)
- ITGB1BP1 (integrin subunit beta 1 binding protein 1)
- THY1 (Thy-1 cell surface antigen)
- NRP1 (neuropilin 1)
- VEGFA (vascular endothelial growth factor A)
- HRG (histidine rich glycoprotein)
- PPM1F (protein phosphatase, Mg2+/Mn2+ dependent 1F)
- DLC1 (DLC1 Rho GTPase activating protein)
- DMTN (dematin actin binding protein)
